Organism: Homo sapiens
Source: miEAA, MNDR precursor

microRNAs (139):
- hsa-mir-135a-2
- hsa-mir-664a
- hsa-mir-181a-1
- hsa-mir-516b-1
- hsa-mir-1302-7
- hsa-mir-1302-5
- hsa-mir-320b-2
- hsa-mir-196a-2
- hsa-mir-519a-1
- hsa-mir-3130-2
- hsa-mir-371a
- hsa-mir-16-1
- hsa-mir-329-1
- hsa-mir-9-3
- hsa-mir-548d-1
- hsa-mir-486-1
- hsa-mir-194-1
- hsa-mir-218-2
- hsa-mir-26a-2
- hsa-mir-329-2
- hsa-mir-1302-1
- hsa-mir-203a
- hsa-mir-509-1
- hsa-mir-1302-2
- hsa-mir-378d-2
- hsa-mir-7-1
- hsa-mir-124-2
- hsa-mir-30c-1
- hsa-mir-181b-1
- hsa-mir-181b-2
- hsa-mir-376a-1
- hsa-mir-30c-2
- hsa-mir-124-1
- hsa-mir-515-2
- hsa-mir-138-1
- hsa-mir-218-1
- hsa-mir-3179-2
- hsa-mir-7-2
- hsa-mir-550a-3
- hsa-mir-513a-1
- hsa-mir-129-1
- hsa-mir-26a-1
- hsa-mir-128-2
- hsa-mir-194-2
- hsa-mir-518a-2
- hsa-mir-548a-3
- hsa-mir-513a-2
- hsa-mir-320d-2
- hsa-mir-320d-1
- hsa-mir-133a-2
- hsa-let-7a-1
- hsa-mir-103b-2
- hsa-mir-1233-1
- hsa-mir-19b-2
- hsa-mir-1285-1
- hsa-mir-663a
- hsa-mir-92a-2
- hsa-mir-124-3
- hsa-mir-941-1
- hsa-mir-1285-2
- hsa-mir-1302-4
- hsa-mir-125b-1
- hsa-mir-1233-2
- hsa-mir-101-1
- hsa-mir-1184-1
- hsa-mir-521-2
- hsa-mir-1302-3
- hsa-mir-516a-2
- hsa-mir-516a-1
- hsa-mir-941-3
- hsa-mir-526a-1
- hsa-mir-29b-1
- hsa-mir-550b-2
- hsa-mir-19b-1
- hsa-mir-138-2
- hsa-mir-378d-1
- hsa-mir-514a-3
- hsa-mir-3179-3
- hsa-mir-1-1
- hsa-mir-1302-6
- hsa-mir-526a-2
- hsa-mir-518a-1
- hsa-mir-3130-1
- hsa-let-7f-2
- hsa-let-7f-1
- hsa-mir-105-2
- hsa-mir-181a-2
- hsa-let-7a-3
- hsa-mir-512-1
- hsa-mir-1302-8
- hsa-mir-450a-2
- hsa-mir-151a
- hsa-mir-516b-2
- hsa-mir-550b-1
- hsa-mir-24-2
- hsa-mir-3179-1
- hsa-mir-548a-1
- hsa-mir-548d-2
- hsa-mir-7-3
- hsa-mir-129-2
- hsa-mir-101-2
- hsa-mir-24-1
- hsa-mir-509-2
- hsa-mir-103b-1
- hsa-mir-1972-1
- hsa-mir-92a-1
- hsa-mir-451a
- hsa-mir-519a-2
- hsa-mir-550a-1
- hsa-mir-514a-1
- hsa-mir-9-1
- hsa-mir-320c-2
- hsa-mir-128-1
- hsa-mir-514a-2
- hsa-mir-450a-1
- hsa-mir-103a-1
- hsa-mir-548a-2
- hsa-mir-196a-1
- hsa-mir-133a-1
- hsa-mir-9-2
- hsa-mir-320b-1
- hsa-mir-941-4
- hsa-mir-199a-1
- hsa-mir-29b-2
- hsa-mir-1-2
- hsa-mir-135a-1
- hsa-mir-512-2
- hsa-mir-376a-2
- hsa-mir-103a-2
- hsa-mir-16-2
- hsa-mir-550a-2
- hsa-let-7a-2
- hsa-mir-320c-1
- hsa-mir-515-1
- hsa-mir-509-3
- hsa-mir-199a-2
- hsa-mir-125b-2
- hsa-mir-105-1
- hsa-mir-521-1

microRNA set: Neoplasms Glandular and Epithelial
